Relations of Homo sapiens OR5I1 in MSigDB transcription factor motif sets, through Pathway Commons

OR5I1 controls expression of ABHD2; ACY1; ADCY6; ADRA2B; AFF3; AIFM3; AKT2; ALDOC; ALKBH6; ALOX12B; ANGPT4; ARHGAP44; ART4; ASCL2; ATP1A2; ATP2B3; ATP5MK; BARHL1; BCLAF3; BEX2; BMP4; BUD23; C19orf73; C1QTNF9; C2CD2L.
OR5I1 controls expression of C2orf69; CA14; CA7; CACNA1E; CAPN6; CCKBR; CCN1; CCNJL; CD19; CD79A; CD79B; CDK9; CDX1; CERT1; CLEC18C; CMKLR1; CMTM8; CNTNAP4; COL11A2; COL23A1; CREB3L1; CRLF1; CTTNBP2NL; CYP46A1; DCTN3.
OR5I1 controls expression of DCX; DDX17; DLG3; DNAJC30; DPYSL5; DUSP3; DYRK2; EGR1; ELAVL3; ELF5; ELK3; ENTPD1; ENTPD7; EPC1; EPHB6; ERCC2; ERO1B; ESRRG; EXD1; FADS3; FAM217B; FAM53C; FGF11; FGF12; FGF8.
OR5I1 controls expression of FLT1; FRMPD1; FXR2; FXYD2; GABARAPL2; GALNT7; GAS6; GATA1; GFRA1; GHR; GNB3; GON7; GRIK1; GRIN2D; GRM7; GRWD1; GSK3B; GSTM5; GTF3C2; GTPBP2; H3-3B; HACE1; HES7; HID1; HOXA6.
OR5I1 controls expression of HOXC13; HOXD11; HOXD13; HOXD4; HPSE2; HS3ST4; IGSF1; IL11; IPO7; IRAG1; IRF2BP1; ITPR2; JARID2; JUP; KAT5; KCND1; KCNJ2; KCNQ1DN; KCNQ5; KDM2A; KDM3B; KIF5B; KLC4; KLK9; KMT2E.
OR5I1 controls expression of KTN1; LIMK2; LIX1L; LRRN3; MACROH2A2; MAG; MAGED2; MAP1B; MAP1LC3A; MECOM; MEIS2; MLLT6; MMP1; MMP15; MORC3; MRPL2; MS4A1; MYCL; MYO19; NCOA2; NEO1; NEUROD2; NEUROG3; NF1; NFATC4.
OR5I1 controls expression of NLGN3; NOG; NR1D1; NUDT4; NUFIP2; ODF1; OLFML3; OLIG1; OMP; PCBP4; PCGF1; PCYT2; PDGFRB; PIGW; PITPNM2; PLEKHG2; PLPPR1; POLK; PPFIA2; PPFIA3; PPP1R3D; PPP2R2A; PPP3CB; PPRC1; PPTC7.
OR5I1 controls expression of PRKCG; PRKCH; PRMT1; PSD; PTCH1; PTHLH; PTMS; PTPN21; PTPN6; R3HDM1; RAB2B; RAB6A; RABL3; RAI1; RANGRF; RAVER1; RBBP6; REEP6; RELT; REM2; RGS3; RLBP1; RND2; RNF220; ROBO3.
OR5I1 controls expression of RPS6KB1; RYBP; SALL2; SCN4B; SCUBE3; SDK1; SEMA3B; SETMAR; SGK1; SLC13A4; SLC17A6; SLC38A9; SLC41A1; SLC6A9; SMPD3; SNN; SORBS2; SOX5; SP7; SPATC1L; SPIB; SRSF2; STIM2; SYT6; SZRD1.
OR5I1 controls expression of TBC1D31; TBX21; TBXAS1; TCF21; TFAP2C; TIGD2; TLCD4; TLK2; TLNRD1; TMEM187; TMEM229B; TMEM59L; TNFSF13; TNS2; TPM1; TRMT10A; TRPS1; TSC22D4; TTC9C; TYR; UBA1; UBE2N; UBE2W; UBR7; UBTF.
OR5I1 controls expression of UPF2; VCL; VGF; VWA5B1; WBP2NL; WSB2; YWHAG; ZBTB37; ZBTB7A; ZBTB9; ZEB2; ZNF410; ZNF428; ZNF711; ZNF8; ZSCAN20.